AIMP1 (Homo sapiens): relations recorded in curated interaction databases

AIMP1 interacts with AAR2 (BioGRID) [PMID 28515276]; ACE2 (BioGRID) [PMID 36057605]; AHCY (IntAct/BioGRID) [PMID 28877994, 35831314]; AIMP2 (IntAct/BioGRID/HPRD) [PMID 12729910, 22863883, 22939629, 25416956, 26344197, 27173435 and 5 more]; APP (BioGRID) [PMID 21832049]; ARF6 (IntAct) [PMID 17353931]; ATG12 (BioGRID) [PMID 35271311]; ATG13 (BioGRID) [PMID 35271311]; ATG4B (BioGRID) [PMID 35271311]; ATP5F1A (HPRD) [PMID 11741979]; ATP6V1F (BioGRID) [PMID 26344197]; AURKA (BioGRID) [PMID 32989298]; AXL (IntAct/BioGRID) [PMID 35384245]; BAP1 (BioGRID) [PMID 35446349]; BET1 (IntAct/BioGRID) [PMID 29568061]; BIRC3 (BioGRID) [PMID 30948266]; BRCA1 (BioGRID) [PMID 26831064, 34591612]; CAP1 (BioGRID) [PMID 35831314]; CAPRIN1 (BioGRID) [PMID 35271311]; CAPZB (BioGRID) [PMID 35271311]; CCAR2 (BioGRID) [PMID 22863883]; CCT8 (BioGRID) [PMID 35831314]; CEP135 (IntAct/BioGRID) [PMID 26638075]; CFTR (IntAct/BioGRID) [PMID 26618866, 29924966, 31324722, 36012204]; CIAPIN1 (BioGRID) [PMID 26344197].
AIMP1 interacts with CLEC4D (BioGRID) [PMID 34709727]; CLEC4E (BioGRID) [PMID 34709727]; COMTD1 (BioGRID) [PMID 26186194, 33961781]; COPS5 (IntAct/BioGRID) [PMID 21145461, 31950832]; CORO1C (BioGRID) [PMID 26344197]; COX15 (IntAct/BioGRID) [PMID 29128334]; CTCF (BioGRID) [PMID 35271311]; CTSL (BioGRID) [PMID 34709727]; CTTN (IntAct) [PMID 28877994]; CUL1 (IntAct/BioGRID) [PMID 21145461]; CUL2 (BioGRID) [PMID 35831314]; CYLD (BioGRID) [PMID 27591049]; DARS1 (IntAct/BioGRID/HPRD) [PMID 12729910, 22863883, 22939629, 26344197, 28514442, 33961781 and 1 more]; DCPS (BioGRID) [PMID 29478914]; DDRGK1 (BioGRID) [PMID 32160526, 32807901]; DDX24 (BioGRID) [PMID 35864588]; DHX15 (BioGRID) [PMID 35831314]; DLD (IntAct/BioGRID) [PMID 29128334]; DNAJA1 (BioGRID) [PMID 22863883]; DOT1L (BioGRID) [PMID 35850772]; DPF2 (BioGRID) [PMID 28533407]; DPP4 (BioGRID) [PMID 34709727]; DPP7 (BioGRID) [PMID 35831314]; DPYSL2 (BioGRID) [PMID 35831314]; EEF1E1 (IntAct/BioGRID/HPRD) [PMID 12729910, 22863883, 22939629, 26344197, 28514442, 33961781 and 1 more].
AIMP1 interacts with EFTUD2 (BioGRID) [PMID 28515276]; EIF2S1 (BioGRID) [PMID 22863883]; EIF2S3 (BioGRID) [PMID 22863883]; EIF4A2 (BioGRID) [PMID 26344197]; EIF4G1 (BioGRID) [PMID 22863883]; ELF3 (IntAct/BioGRID) [PMID 35140242]; EMC1 (BioGRID) [PMID 27342126]; EMC8 (BioGRID) [PMID 35271311]; EMC9 (BioGRID) [PMID 35271311]; EP300 (BioGRID) [PMID 33742100]; EPRS1 (IntAct/BioGRID/HPRD) [PMID 12729910, 22939629, 26344197, 28514442, 33961781, 35831314]; ETV4 (IntAct/BioGRID) [PMID 35140242]; FASN (BioGRID) [PMID 35831314]; FBXW7 (BioGRID) [PMID 33658012]; FGFR3 (IntAct/BioGRID) [PMID 35384245]; FLNB (BioGRID) [PMID 35831314]; FLT1 (IntAct/BioGRID) [PMID 35384245]; FLT3 (IntAct/BioGRID) [PMID 35384245]; FSCN1 (BioGRID) [PMID 31298480]; FTH1 (BioGRID) [PMID 35271311]; FTSJ1 (IntAct) [PMID 17353931]; G3BP2 (BioGRID) [PMID 35271311]; GARS1 (BioGRID) [PMID 35831314]; GCC2 (IntAct/BioGRID) [PMID 28514442]; GLUL (BioGRID) [PMID 35831314].
AIMP1 interacts with GOLPH3 (BioGRID) [PMID 26344197]; GSK3B (BioGRID) [PMID 30711629]; GSTM3 (BioGRID) [PMID 35831314]; H2BC3 (BioGRID) [PMID 27248496]; H4C1 (BioGRID) [PMID 27248496]; H4C11 (BioGRID) [PMID 27248496]; H4C12 (BioGRID) [PMID 27248496]; H4C13 (BioGRID) [PMID 27248496]; H4C14 (BioGRID) [PMID 27248496]; H4C15 (BioGRID) [PMID 27248496]; H4C16 (BioGRID) [PMID 27248496]; H4C2 (BioGRID) [PMID 27248496]; H4C3 (BioGRID) [PMID 27248496]; H4C4 (BioGRID) [PMID 27248496]; H4C5 (BioGRID) [PMID 27248496]; H4C6 (BioGRID) [PMID 27248496]; H4C8 (BioGRID) [PMID 27248496]; H4C9 (BioGRID) [PMID 27248496]; HDLBP (BioGRID) [PMID 36244648]; HLA-B (IntAct) [PMID 17353931]; HNF1A (BIND) [PMID 14988562]; HNF4A (BIND) [PMID 14988562]; HNRNPL (BioGRID) [PMID 28611215]; HOMER1 (IntAct/BioGRID) [PMID 26344197, 32296183]; HSP90B1 (BioGRID) [PMID 20510162].
AIMP1 interacts with HSPA1A (BioGRID) [PMID 35831314]; HSPA1B (BioGRID) [PMID 35831314]; HSPA5 (BioGRID) [PMID 35831314]; HSPA7 (BioGRID) [PMID 35831314]; HSPA8 (BioGRID) [PMID 32687490, 35831314]; HSPA9 (BioGRID) [PMID 35831314]; IARS1 (IntAct/BioGRID/HPRD) [PMID 12729910, 22863883, 22939629, 26344197, 28514442, 33961781 and 1 more]; IFITM1 (BioGRID) [PMID 34709727]; IFITM3 (BioGRID) [PMID 34709727]; IKBKE (IntAct) [PMID 17353931]; IQGAP1 (BioGRID/HPRD) [PMID 9368021, 22863883]; ISG15 (BioGRID) [PMID 33024031]; ITFG1 (BioGRID) [PMID 25437307]; JUN (IntAct) [PMID 25609649]; KARS1 (IntAct/BioGRID/HPRD) [PMID 12729910, 17443684, 22863883, 22939629, 26344197, 28514442 and 2 more]; KIF23 (BioGRID) [PMID 31586073]; LARS1 (IntAct/BioGRID/HPRD) [PMID 12729910, 22939629, 26344197, 28514442, 33961781, 35831314]; LENG1 (BioGRID) [PMID 26472760]; LINC01232 (BioGRID) [PMID 32814086]; LMBR1L (BioGRID) [PMID 31073040]; LRRK2 (IntAct) [PMID 31046837]; MAB21L2 (IntAct/BioGRID) [PMID 30833792]; MAP1B (BioGRID) [PMID 35777956]; MAP3K14 (IntAct/BioGRID) [PMID 30833792]; MAP4 (BioGRID) [PMID 35831314].
AIMP1 interacts with MAPK14 (HPRD) [PMID 9878398]; MAPK8 (BioGRID) [PMID 20510162]; MARS1 (IntAct/BioGRID/HPRD) [PMID 12729910, 22863883, 22939629, 26344197, 28514442, 33961781 and 1 more]; MAT2A (BioGRID) [PMID 35831314]; MAT2B (BioGRID) [PMID 35831314]; MCC (IntAct) [PMID 17353931]; MCFD2 (BioGRID) [PMID 26344197]; MEPCE (BioGRID) [PMID 29845934]; METTL14 (BioGRID) [PMID 36597993]; MICALL2 (BioGRID) [PMID 36307841]; MIR106B (BioGRID) [PMID 28431233]; MIR107 (BioGRID) [PMID 28431233]; MIR122 (BioGRID) [PMID 28431233]; MIR128-1 (BioGRID) [PMID 28431233]; MIR128-2 (BioGRID) [PMID 28431233]; MIR138-2 (BioGRID) [PMID 28431233]; MIR140 (BioGRID) [PMID 28431233]; MIR15A (BioGRID) [PMID 28431233]; MIR15B (BioGRID) [PMID 28431233]; MIR17 (BioGRID) [PMID 28431233]; MIR199A1 (BioGRID) [PMID 28431233]; MIR199A2 (BioGRID) [PMID 28431233]; MIR19B1 (BioGRID) [PMID 28431233]; MIR19B2 (BioGRID) [PMID 28431233]; MIR205 (BioGRID) [PMID 28431233].
AIMP1 interacts with MIR206 (BioGRID) [PMID 28431233]; MIR20B (BioGRID) [PMID 28431233]; MIR214 (BioGRID) [PMID 28431233]; MIR222 (BioGRID) [PMID 28431233]; MIR25 (BioGRID) [PMID 28431233]; MIR29C (BioGRID) [PMID 28431233]; MIR31 (BioGRID) [PMID 28431233]; MIR34A (BioGRID) [PMID 28431233]; MIR34B (BioGRID) [PMID 28431233]; MIR34C (BioGRID) [PMID 28431233]; MIR451A (BioGRID) [PMID 28431233]; MIR7-2 (BioGRID) [PMID 28431233]; MIR7-3 (BioGRID) [PMID 28431233]; MIRLET7A1 (BioGRID) [PMID 28431233]; MIRLET7A2 (BioGRID) [PMID 28431233]; MIRLET7A3 (BioGRID) [PMID 28431233]; MIRLET7B (BioGRID) [PMID 28431233]; MIRLET7C (BioGRID) [PMID 28431233]; MIRLET7D (BioGRID) [PMID 28431233]; MIRLET7E (BioGRID) [PMID 28431233]; MIRLET7F1 (BioGRID) [PMID 28431233]; MIRLET7F2 (BioGRID) [PMID 28431233]; MIRLET7I (BioGRID) [PMID 28431233]; MKRN1 (BioGRID) [PMID 32460013]; MOB3C (BioGRID) [PMID 37536630].
AIMP1 interacts with MSN (BioGRID) [PMID 35831314]; MST1R (IntAct/BioGRID) [PMID 35384245]; MYC (BioGRID) [PMID 35013218]; MYCN (BioGRID) [PMID 35013218]; NAPA (IntAct) [PMID 28877994]; NAPG (IntAct) [PMID 28877994]; NCAPH (BioGRID) [PMID 35271311]; NEURL4 (IntAct) [PMID 29426014]; NMRAL1 (BioGRID) [PMID 31796584]; NR2C2 (BioGRID) [PMID 30463901]; NR3C1 (BioGRID) [PMID 31182584]; NTRK1 (BioGRID) [PMID 25921289]; NUBP1 (BioGRID) [PMID 26344197]; OBSL1 (BioGRID) [PMID 31343991]; OFD1 (IntAct/BioGRID) [PMID 27173435]; OPTN (IntAct/BioGRID) [PMID 28514442, 32296183, 33961781]; PA2G4 (IntAct/BioGRID) [PMID 27173435]; PABPC1 (BioGRID) [PMID 35831314]; PABPC4 (BioGRID) [PMID 35831314]; PAN2 (BioGRID) [PMID 23398456]; PDHA1 (IntAct/BioGRID) [PMID 29128334]; PDZD8 (BioGRID) [PMID 35271311]; PHB1 (BioGRID) [PMID 27025967]; PHGDH (IntAct) [PMID 28877994]; PIH1D1 (BioGRID) [PMID 28515276].
AIMP1 interacts with PLEKHA4 (BioGRID) [PMID 31091453]; PLEKHA7 (IntAct) [PMID 28877994]; PLS3 (BioGRID) [PMID 35831314]; PNMA2 (BioGRID) [PMID 33961781]; PRKAR1A (BioGRID) [PMID 35831314]; PRKN (BioGRID) [PMID 35256949, 35987950]; PRPF8 (BioGRID) [PMID 28515276]; PSMA4 (BioGRID) [PMID 35831314]; PSMA7 (BioGRID) [PMID 19362550]; PSMC6 (BioGRID) [PMID 22863883]; PSMD11 (BioGRID) [PMID 35831314]; PSMD6 (BioGRID) [PMID 35831314]; PTBP1 (BioGRID) [PMID 22863883]; PTPN6 (BioGRID) [PMID 26344197]; QARS1 (IntAct/BioGRID/HPRD) [PMID 12729910, 22863883, 22939629, 26344197, 28514442, 33961781 and 1 more]; RAB11FIP1 (BioGRID) [PMID 34638806]; RAB1A (BioGRID) [PMID 35831314]; RAF1 (IntAct/BioGRID) [PMID 36244648, 37045861]; RAN (BioGRID) [PMID 35831314]; RARS1 (IntAct/BioGRID/HPRD) [PMID 10358004, 12729910, 17443684, 22863883, 22939629, 26344197 and 4 more]; RBX1 (BioGRID) [PMID 35831314]; RECQL4 (BioGRID) [PMID 29229926]; RIN3 (IntAct/BioGRID) [PMID 32552912]; RIOK1 (BioGRID) [PMID 21081503]; RNF113A (BioGRID) [PMID 35819319].
AIMP1 interacts with RNF8 (BioGRID) [PMID 35831895]; RPL13 (BioGRID) [PMID 22863883]; RPL15 (BioGRID) [PMID 22863883]; RPL17 (BioGRID) [PMID 22863883]; RPL21 (BioGRID) [PMID 22863883]; RPL23A (BioGRID) [PMID 22863883]; RPL27A (BioGRID) [PMID 22863883]; RPL36 (BioGRID) [PMID 22863883]; RPL7A (BioGRID) [PMID 22863883]; RPLP0 (BioGRID) [PMID 22863883]; RPN1 (IntAct) [PMID 28877994]; RPRD1B (IntAct) [PMID 28877994]; RPSA (IntAct) [PMID 28877994]; RRBP1 (IntAct) [PMID 28877994]; RSPRY1 (IntAct) [PMID 28877994]; S100A2 (BioGRID) [PMID 35831314]; SAFB (IntAct) [PMID 28877994]; SDC4 (IntAct) [PMID 28877994]; SDCBP (IntAct/BioGRID) [PMID 26186194, 28514442, 33961781]; SEC13 (IntAct) [PMID 28877994]; SEC23A (IntAct) [PMID 28877994]; SEC23B (IntAct) [PMID 28877994]; SEC24C (IntAct) [PMID 28877994]; SEH1L (IntAct) [PMID 28877994]; SEMA7A (IntAct) [PMID 28877994].
AIMP1 interacts with SEPHS1 (IntAct) [PMID 28877994]; SEPTIN2 (IntAct) [PMID 28877994]; SEPTIN7 (IntAct) [PMID 28877994]; SERPINH1 (IntAct) [PMID 28877994]; SET (IntAct) [PMID 28877994]; SETD1A (IntAct) [PMID 28877994]; SF1 (IntAct) [PMID 28877994]; SFPQ (IntAct) [PMID 28877994]; SGF29 (IntAct) [PMID 28877994]; SGTA (IntAct) [PMID 28877994]; SH3GL1 (IntAct) [PMID 28877994]; SH3KBP1 (IntAct) [PMID 28877994]; SHKBP1 (IntAct) [PMID 28877994]; SIPA1L3 (IntAct) [PMID 28877994]; SLBP (IntAct) [PMID 28877994]; SMARCB1 (IntAct) [PMID 30108113]; SMN1 (IntAct) [PMID 28877994]; SMN2 (IntAct) [PMID 28877994]; SMTN (IntAct) [PMID 28877994]; SMURF2 (BioGRID) [PMID 18448069]; SND1 (IntAct/BioGRID) [PMID 27173435]; SNRNP70 (IntAct) [PMID 28877994]; SNRPD2 (BioGRID) [PMID 35831314]; SNRPD3 (BioGRID) [PMID 26344197]; SNW1 (IntAct) [PMID 28877994].
AIMP1 interacts with SNX9 (IntAct) [PMID 28877994]; SORBS1 (IntAct) [PMID 28877994]; SORBS2 (IntAct) [PMID 28877994]; SOX2 (BioGRID) [PMID 34732716]; SPINT1 (IntAct) [PMID 28877994]; SPTAN1 (IntAct) [PMID 28877994]; SPTBN1 (IntAct/BioGRID) [PMID 28877994, 35831314]; SQSTM1 (IntAct) [PMID 28877994]; SRC (IntAct/BioGRID) [PMID 28877994, 31980649]; SRRM2 (IntAct) [PMID 28877994]; SRRT (IntAct) [PMID 28877994]; SSR1 (IntAct) [PMID 28877994]; STIP1 (BioGRID) [PMID 33239621]; STK38L (IntAct) [PMID 30108113]; STOML2 (IntAct) [PMID 28877994]; STON2 (IntAct) [PMID 28877994]; STYX (IntAct/BioGRID) [PMID 28007894]; SUMO2 (BioGRID) [PMID 32786267]; TAF1 (BIND) [PMID 12808131]; TARS1 (BioGRID) [PMID 33961781]; TARS3 (IntAct/BioGRID) [PMID 28514442, 33961781]; TGOLN2 (IntAct/BioGRID) [PMID 29568061]; TIPARP (BioGRID) [PMID 35439318]; TMPRSS11B (BioGRID) [PMID 34709727]; TOP3B (BioGRID) [PMID 34709727].
AIMP1 interacts with TRAP1 (IntAct/BioGRID) [PMID 27173435]; TRIM28 (BioGRID) [PMID 29955894]; TRIM50 (BioGRID) [PMID 28431233]; TRIM67 (BioGRID) [PMID 36215168]; TRIR (BioGRID) [PMID 26344197]; TSNAX (IntAct/BioGRID) [PMID 25416956]; TUFM (BioGRID) [PMID 35831314]; TWF1 (BioGRID) [PMID 26344197]; TXLNA (BioGRID) [PMID 35831314]; UBC (BioGRID) [PMID 16196087, 33141564]; UBE2N (IntAct/BioGRID) [PMID 27173435]; USP14 (BioGRID) [PMID 30425250]; VARS1 (BioGRID) [PMID 22863883]; VIRMA (BioGRID) [PMID 29507755]; WDR5 (BioGRID) [PMID 33022573]; WWP2 (BioGRID) [PMID 31048545]; YARS2 (BioGRID) [PMID 35831314]; ZC3H18 (BioGRID) [PMID 29298432]; ZDHHC5 (IntAct) [PMID 31402609]; ZNF598 (BioGRID) [PMID 28685749]; ZRANB1 (BioGRID) [PMID 35944360].
AIMP1 is in a complex with AIMP2 (IntAct/CORUM) [PMID 14681455, 16169847, 19131329, 32644155]; DARS1 (IntAct/CORUM) [PMID 14681455, 16169847, 19131329, 32644155]; EEF1E1 (IntAct/CORUM) [PMID 14681455, 16169847, 19131329, 32644155]; EPRS1 (IntAct/CORUM) [PMID 14681455, 16169847, 19131329, 32644155]; IARS1 (IntAct/CORUM) [PMID 14681455, 16169847, 19131329, 32644155]; KARS1 (IntAct/CORUM) [PMID 14681455, 16169847, 19131329, 32644155]; LARS1 (IntAct/CORUM) [PMID 14681455, 16169847, 19131329, 32644155]; MARS1 (IntAct/CORUM) [PMID 14681455, 16169847, 19131329, 32644155]; QARS1 (IntAct/CORUM) [PMID 14681455, 16169847, 19131329, 25288775, 32644155]; RARS1 (IntAct/CORUM) [PMID 14681455, 16169847, 19131329, 25288775, 32644155].